positive regulation of sodium:proton antiporter activity
Homo sapiens, Gene Ontology annotations

Any process that activates or increases the activity of a sodium:hydrogen antiporter, which catalyzes the reaction: Na+(out) + H+(in) = Na+(in) + H+(out).

Identifier: GO:0032417
Synonyms: positive regulation of sodium:hydrogen antiporter activity; up regulation of sodium:hydrogen antiporter activity; up-regulation of sodium:hydrogen antiporter activity; upregulation of sodium:hydrogen antiporter activity
Parent terms: is a positive regulation of sodium ion transmembrane transporter activity
Aspect: biological process
Evidence codes: IDA direct assay; ISS sequence or structural similarity; NAS non-traceable author statement

Genes annotated directly (3):
- ACTN4 (actinin alpha 4): involved in, NAS PMID:11948184
- CHP1 (calcineurin like EF-hand protein 1): involved in, IDA PMID:11350981; IDA PMID:8901634; ISS
- TESC (tescalcin): involved in, IDA PMID:18321853
